Kinase: CLK1 (CDC like kinase 1)
Species: Homo sapiens
Database: KEA3, PhosD.All library
Content: substrates predicted by PhosD

Predicted substrates (602):
TEK, DCUN1D1, E2F1, PTPRJ, ARHGEF2, SRSF3, LCK, STAT5A, PTPN14, RPA3, RFC1, TRAF5, CUL4B, GMEB2, SYK, ZNF10, ITSN1, FLT1, E2F4, DBNL, HDAC1, CSK, LYN, GSK3B, AP2A2,
PIAS4, PSMC6, PPP2R1B, WAS, SYMPK, CAPN2, FNBP1, MKRN3, CHTF18, RNPS1, PTK2B, KPNA3, STK26, PRKD2, VAV1, CLTC, SH3KBP1, SAFB2, MAPK7, PTPN22, BLNK, LTK, ZNF471, BTK, MIDEAS,
PAX3, STAT6, TGFB1I1, SP1, NEK1, HNRNPD, ZNF2, SKI, PRKCG, CAB39, DIDO1, MATR3, RNF139, ZNF350, CHUK, GRAP2, HNRNPAB, PRMT3, RFC4, FRS2, EP300, TARDBP, RBX1, RAD23B, PAK1,
PPP2R1A, CBL, SRSF1, PDS5A, PTBP1, DGKZ, SRSF2, ATM, ZNF224, CSNK2A1, CHEK1, ABCF1, EPHA2, IRS1, RBM27, CHD4, PCGF2, JADE1, BCAR3, NCOR1, HNRNPA2B1, MYL6, PTPRO, AURKA, SAFB,
ARHGAP26, CRKL, BRCA1, ZSCAN2, ATF2, MCM5, TRAF6, SPATS2, RPA1, ZNF160, TERF1, MCM4, ZNF354A, GTF2H1, MST1R, SNX18, AP2A1, KDR, GMEB1, ABI1, MAP3K11, UBASH3B, ELAVL1, STAT3, PIK3R1,
NCK2, MCM7, UBASH3A, PABPC1, HDAC4, POU1F1, MNAT1, FYCO1, CAPN3, MYL12A, RAI14, ORC1, HNRNPF, ERBB4, EIF1AX, E2F7, PTPN11, PSMD1, PSMC2, ZNF444, ZFR, PAK2, PTPRG, SRSF8, AXL,
TRIM28, ARHGAP12, IKBKE, WAPL, CLK2, SFPQ, HNRNPM, PSMC1, ANKRD40, SH2B2, CUL2, CHEK2, PPARGC1A, HDAC8, FGFR2, CUL5, PTPRB, PRKCA, STK16, SOCS1, DOCK9, SRPK1, U2SURP, CELF1, CLK1,
NOTCH3, HOXA1, TRIM63, BIRC3, RBM25, SF3B1, ACIN1, SNRNP200, EIF5A, DVL2, ATR, SNRNP70, RBFOX1, LIG4, INPP5D, SKIL, UBE2K, PRKCD, EPHA8, MAPK12, PIK3CB, AKT1, SPG7, EIF4G2, PIK3CA,
SPTAN1, USP33, RAVER1, PPP2R5A, STAT5B, PRKCZ, GRK5, PAX5, CDK7, OSTF1, PLS3, SPI1, CSF1R, EPHB1, SRSF6, CUL4A, STK38, HDAC3, KIFAP3, EGFR, DTX3L, MTPN, HNRNPA3, APC, ZNF74,
ORC4, DZIP1, SYNCRIP, BCR, SMARCA4, AURKB, TYK2, NKD2, U2AF1, HDAC10, LIG3, CAPN1, FHL1, LIMA1, RNF11, CAND1, TP73, ACTN1, SRSF10, S100A11, DNMT3A, ZNF274, STUB1, CHD3, TRIM65,
IRF7, PTPN6, DUSP6, VAV2, PRKCQ, BBX, ESRP2, RPA2, SRC, HNRNPCL1, KLF4, SUZ12, SRSF7, NLK, SH3GL3, AMFR, USP20, FLT3, ZBTB1, CD2AP, RBM26, EIF2S1, TRA2B, ZNF140, LARP1,
WBP4, SRBD1, LIMCH1, MAPK8, LIMS1, SF3B4, MYO1E, IGF1R, MCM2, EPHA4, NTRK1, SPTBN1, HTATSF1, SLA, HLTF, DHX15, LRSAM1, EWSR1, EIF5A2, LCP2, ZNF382, RBBP6, PSMC4, RBM4, TRPV1,
DHX8, HSFY1, AIRE, USP39, TNPO3, MYBBP1A, YES1, CUL3, RNF7, SLA2, RBM10, HNRNPC, TRIM8, RFC2, PRKACA, CTTN, HOXD4, DNMT3B, PRPF19, TRAFD1, PKP3, HDAC6, TAF15, ETS2, HOXD9,
SMARCA2, SRPK3, UHRF1, RFC3, BLK, NFKBIA, RAD51, PTK2, CDK2, U2AF2, SDF4, PSMD2, MDM4, RALY, TJP2, HTT, AIF1, SFMBT1, TRIM55, AKAP8, SMARCC1, PAK4, RBPMS, SNRPC, CDC5L,
SRSF9, ZRANB2, TOPORS, ZAP70, EZR, TNS4, ZRSR2, CFTR, ABL1, CTNNB1, HCK, EPHA3, LIN28A, TIAL1, TRIM21, SORBS1, SCAF11, MAP3K5, MYO1F, MKNK2, TP63, COP1, USP28, ZNF133, INSR,
KRIT1, WTIP, ADAP1, UBQLN4, RNF185, VHL, RBMS2, TTC3, EIF3M, ZKSCAN8, PSTPIP1, SORBS2, NIPBL, STAT4, FLG, HNRNPH1, PTPN1, ZMAT2, SCAF4, CLK4, H1-2, CDKL2, KAT2A, IRF8, NSD2,
SRSF11, ZNF496, HMGB1, RCHY1, ZNF512B, TRIM46, SF3A2, CAMK2D, CAMK2G, FYB1, JAK2, RBM39, PRKAA1, NTRK3, POLR2G, SH3BP2, BCAR1, HNRNPLL, STAP2, SOX2, PPP1R12A, PDPK1, MAPK6, OTUD7A, CDK12,
STAM2, BMI1, TRIP12, RUVBL2, PRKDC, WDHD1, CDK1, CSNK2A2, MEIS1, SRSF5, SOS1, RBM14, RPL23A, NCK1, RFWD3, NOTCH1, PSMC3, MSI2, RPS11, ZNF638, PRKCH, PHF14, SREK1, ZNF197, ADAR,
CDKN2A, HDAC5, ITSN2, PPFIA1, NTPCR, CAMK2A, RALYL, BARD1, SP100, SMARCC2, GLI1, UBXN7, FERMT1, EIF3K, INPPL1, RAD23A, SMARCAD1, TRAF2, PDGFRB, MAPK3, PLCG1, AP1B1, HNRNPL, ZNF514, SSB,
SRSF4, CDK6, CACNB1, ASAP1, PTPRK, TEX10, AKAP17A, KAT2B, SF3B6, HNRNPA1, NXF1, ITK, PSMC3IP, RBFOX2, E2F3, RASGRF1, RBM15, RBPMS2, LMO7, PLAGL2, FGR, RET, RBM8A, LIMD1, NONO,
NUCLEOLIN, SORBS3, RPS6KA3, CSNK1A1L, LPP, CENPB, RPS6KC1, SH3GL2, EIF3A, RFC5, STAG2, ZYX, AURKC, CKAP5, HDAC2, RPS6KB2, HNRNPA0, SRPK2, ZNF420, RANBP1, IRF1, CDK9, MET, EPB41L4A, NTRK2,
PLD2, SHC1, PXN, LIMK1, PSMC5, SMARCA5, HOXA2, PPP4R3B, RNF2, RBM48, GRB2, POU5F1, PRKCI, MAPKAPK5, KDM1A, SPTA1, ROS1, COPS2, PIK3R2, HNRNPR, PDGFRA, ARHGEF7, FES, AP2B1, MAP3K3,
CAMK2B, ALYREF, CRK, KIT, CAB39L, ASB18, STAT1, HNRNPH2, CSNK1A1, RBM38, PPP1R13L, FUS, PSMD10, TAOK2, PABPC4, FYN, ZNF689, CDKL3, KPNA2, NELFE, CPSF7, CREBBP, DGKI, DYRK1A, CBLB,
ECT2, MYB, TRIM24, DAZAP1, RBM23, ETS1, RIF1, MAPK14, PSMD6, TDP2, MPRIP, MAPK1, ZMYND11, ZDHHC17, HNRNPDL, TRAF4, ERBB2, SRSF12, RPA4, NFKB1, RASGRP1, AJUBA, PRP4K, TRIM33, CUL1,
ZFP57, PIK3C3
